# ITM2B-related cerebral amyloid angiopathy 2

Organism: Xenopus tropicalis
Source: Alliance of Genome Resources disease annotations
Evidence codes: IEA electronic annotation

A cerebral amyloid angiopathy characterized by ataxia, intention tremor, psychosis and dementia that has material basis in an autosomal dominant mutation of the ITM2B gene on chromosome 13q14.2.

Associated genes (1):
- itm2b (integral membrane protein 2B): implicated via orthology, IEA based on ITM2B (Hsa)

Identifier: DOID:0070030
Synonyms: ADAN AMYLOIDOSIS; cerebellar ataxia, cataract, deafness, and dementia or psychosis; familial Danish dementia; FDD; heredopathia ophthalmootoencephalica; HOOE
Parent terms: is a autosomal dominant disease; is a cerebellar ataxia; is a dementia; is a cataract; is a Deafness; is a cerebral amyloid angiopathy
